# histidine decarboxylase activity

Organism: Canis lupus familiaris
Source: Gene Ontology annotations
Aspect: molecular function
Evidence codes: IBA biological aspect of ancestor; IEA electronic annotation

Catalysis of the reaction: L-histidine = histamine + CO2.

Genes annotated directly (1):
- HDC (histidine decarboxylase): enables, IEA; IBA

Identifier: GO:0004398
Parent terms: is a carboxy-lyase activity
